Organism: Rattus norvegicus
Source: miEAA, miRBase Seed family mature

microRNAs (1):
- rno-miR-92b-5p

microRNA set: GGGACGG
